regulation of modification of postsynaptic actin cytoskeleton
Rattus norvegicus, Gene Ontology annotations

Any process that modulates the frequency, rate or extent of modification of postsynaptic actin cytoskeleton.

Identifier: GO:1905274
Synonyms: regulation of postsynaptic actin cytoskeleton remodelling
Parent terms: is a regulation of modification of postsynaptic structure
Regulates: regulates modification of postsynaptic actin cytoskeleton
Aspect: biological process
Evidence codes: IDA direct assay; IMP mutant phenotype; ISO sequence orthology

Genes annotated directly (10):
- Amot (angiomotin): involved in, IDA (occurs in glutamatergic synapse; occurs in hippocampal formation) PMID:29317530; IMP (occurs in glutamatergic synapse; occurs in hippocampal formation) PMID:29317530
- Baiap2 (BAR/IMD domain containing adaptor protein 2): involved in, IDA (occurs in glutamatergic synapse; occurs in hippocampal formation) PMID:15673667; IMP (occurs in glutamatergic synapse; occurs in hippocampal formation) PMID:15673667
- Cap2 (cyclase associated actin cytoskeleton regulatory protein 2): involved in, IDA (occurs in hippocampal formation) PMID:33094279; IMP (occurs in hippocampal formation) PMID:33094279
- Cttnbp2 (cortactin binding protein 2): involved in, IDA (occurs in glutamatergic synapse; occurs in hippocampal formation) PMID:22262902; IMP (occurs in glutamatergic synapse; occurs in hippocampal formation) PMID:22262902
- Itsn1 (intersectin 1): involved in, IDA (occurs in glutamatergic synapse; occurs in hippocampal formation) PMID:19258322; IMP (occurs in glutamatergic synapse; occurs in hippocampal formation) PMID:19258322
- Kalrn (kalirin, RhoGEF kinase): involved in, IDA (occurs in glutamatergic synapse; occurs in cerebral cortex) PMID:18031682; IMP (occurs in glutamatergic synapse; occurs in cerebral cortex) PMID:18031682
- Limk1 (LIM domain kinase 1): involved in, IDA (occurs in glutamatergic synapse; occurs in hippocampal formation) PMID:25884247; IMP (occurs in glutamatergic synapse; occurs in hippocampal formation) PMID:25884247
- Marcks (myristoylated alanine rich protein kinase C substrate): involved in, IDA (occurs in glutamatergic synapse; occurs in hippocampal formation) PMID:16202710; IMP (occurs in glutamatergic synapse; occurs in hippocampal formation) PMID:16202710
- Myh10 (myosin heavy chain 10): involved in, IDA (occurs in glutamatergic synapse; occurs in hippocampal formation) PMID:20797537; IMP (occurs in glutamatergic synapse; occurs in hippocampal formation) PMID:20797537
- Tiam1 (TIAM Rac1 associated GEF 1): involved in, IDA (occurs in glutamatergic synapse; occurs in cerebral cortex) PMID:15721239; IMP (occurs in glutamatergic synapse; occurs in cerebral cortex) PMID:15721239

Genes annotated directly: involved in, ISO (5):
- Cyfip1 (cytoplasmic FMR1 interacting protein 1)
- Dip2a (Dip2 acetate--CoA ligase A)
- Prmt8 (protein arginine methyltransferase 8)
- Ptk2 (protein tyrosine kinase 2)
- Rhoa (ras homolog family member A)
